GO0031435 mitogen activated protein kinase kinase kinase binding
Rattus norvegicus, miEAA, miRWalk GO mature

microRNAs (1):
rno-miR-290
